# ZNF558 (zinc finger protein 558)

Organism: Homo sapiens
Source: ChEA3 tissue library, innate immunity
Content: genes co-expressed with the factor in samples of this tissue

Co-expressed genes (300):
NSD3, DHX40, MSL1, OGA, GAB1, SCRN1, RUFY3, ZNF711, CASD1, ZNF532, CEP290, FER, HLTF, ATRX, TTC3, TP53BP1, BOD1L1, ABI2, FBXO11, DACH1, WNK3, TNKS, CASC3, ZBTB18, YES1,
AKT3, FNBP1L, MYEF2, PCNX4, GSK3B, ZMYND11, LSM14A, SOX4, BICD1, MCC, PEG3, AP2B1, SETBP1, LRCH2, RCN2, DYNC1LI2, KDM3A, DZIP1, MTX3, TCAF1, TOX3, PAX3, STOX2, NBEA, SPTBN1,
PREPL, RSF1, VANGL2, SOX9, SLC12A2, KIF3A, MAGI1, TMTC2, FZD3, ZNF334, RFX3, ANKRD50, LRRC4C, HMGN1, SEPTIN7, USP47, MYH10, PNMA2, SYT11, FAT3, CLCN3, RP3-403A15.5, MBOAT2, ARL10, MID1,
ZNF354C, MAP9, DLG5, AFDN, ZIC3, GPM6B, FIGN, ZNF536, SLAIN1, SMARCC2, ENAH, ARHGAP21, DENND5B, PTPN21, TRPC1, ZMYM2, ASXL3, ADGRB3, KIF5C, KIF5A, RABGAP1, CXADR, FAM171B, GOLGA6L9, CEP97,
WNT3, ZNF608, UBE3A, SMC3, USP22, NOVA2, TMEM178B, APP, TMCC1, RP11-382A20.3, CDC42BPA, QKI, TMEM47, LRP6, GREB1L, DCLK1, MAGI3, HACE1, PPP1R9A, ARK2C, ZNF606, DENND2A, GRIA3, KIAA1549, SDK1,
SCHIP1, PDZRN3, ANK2, NOS1AP, MAP6, CTNND2, GOLGA2P10, TMEM200C, SOX11, CASK, CADM2, IRS1, PIP4K2B, SGCB, GRIA4, NCKAP1, SCAMP1, PCDHA6, KAZN, KIF21A, MPDZ, KATNAL1, SCN3A, SCN3B, BCL9,
ZNF292, ST8SIA1, MARK1, MAP2, KIF1B, RSBN1, KAT6B, AKAP6, SORBS1, PPFIA2, TJP1, CNN3, NOVA1, PCDH7, ROBO1, TRIM2, ADGRL2, KLF12, MAP1B, MATR3, CADPS, SNAP91, HNRNPDL, PFN2, PTPN11,
AKAP9, PCDH17, TENM3, DPP10, SMARCA1, NMNAT2, EPB41L4B, ZIC1, PTPRD, CDH2, CASTOR3P, EGLN1, MAGI2, KIAA1549L, KLHDC2, LRRC7, ZFHX4, PJA2, MORN4, TMEFF1, DCLK2, EFNB2, ARHGAP35, NAP1L1, SPAST,
ZFYVE9, KLF7, ABAT, MAPK10, PAFAH1B1, NR3C2, ELMOD1, GPRASP1, POU3F2, TRIM9, SEMA6A, PAK3, NOL4, RALGPS1, PCDHB10, NEO1, POU3F4, CLASP1, NCAM2, SERINC1, PGAP1, PDE3A, NUDT3, CACHD1, AUTS2,
ENOX1, GLI3, SLC35F1, ARMCX4, FRRS1L, POU3F3, FGF11, RBFOX2, WASF3, MN1, ATAD1, FAM184A, RUNX1T1, PARD3B, ARFGEF3, CNTNAP2, UNC5D, NINL, FSTL5, IGDCC4, NF1, DLG2, RAB6B, IFT81, KLHL23,
ADGRL3, DDX6, JAM2, LIFR, SV2A, TTLL7, LRRTM2, LRP4, DDAH1, CCDC102B, PREX2, GPRASP2, BSN, ZNF300, CELSR3, PRRC2B, FAM171A1, DCX, KIAA0408, CSRNP3, ATCAY, CLVS2, YAP1, ARHGEF25, PPP2R2B,
CRB2, CLIP3, SPIN1, PCDHB2, COL4A5, ERBB4, LRP2, ZIC4, MMP16, PPP1R3C, DLG3, ELAVL2, NRCAM, CACNG8, NAP1L3, PCDHGB7, PARD3, PRICKLE2, ROBO2, NRG3, DDHD2, IRX2, PCYT1B, KIF1A, AGAP1
